Disease: PEHO-like syndrome
Species: Rattus norvegicus
Database: Rat Genome Database disease ontology annotations
Description: This disease is a rare, genetic neurological condition characterized by progressive encephalopathy, early-onset seizures with a hypsarrhythmic pattern, facial and limb edema, severe hypotonia, early arrest of psychomotor development and craniofacial dysmorphism (evolving microcephaly, narrow forehead, short nose, prominent auricles, open mouth, micrognathia), in the absence of neuro-ophthalmic or neuroradiologic findings. Poor visual responsiveness, growth failure and tapering fingers are also associated.
Identifier: DOID:9009128
Synonyms: CCDC88A-RELATED CONDITION; PEHOL; PROGRESSIVE ENCEPHALOPATHY WITH EDEMA, HYPSARRHYTHMIA, AND OPTIC ATROPHY-LIKE SYNDROME
Parent terms: is a epilepsy; is a Neurodevelopmental Disorders; is a Muscle Hypotonia
Evidence codes: ISO sequence orthology

Genes annotated directly (1):
- Ccdc88a (coiled-coil and HOOK domain protein 88A): ISO from OMIM; ISO from ClinVar PMID:25741868
